Organism: Homo sapiens
Source: DIANA-TarBase v9

Targets supported by HITS-CLIP (55):
- COPG1 (coat protein complex I subunit gamma 1)
- PAFAH1B1 (platelet activating factor acetylhydrolase 1b regulatory subunit 1)
- IL1RAP (interleukin 1 receptor accessory protein)
- ZFHX4 (zinc finger homeobox 4)
- YWHAG (tyrosine 3-monooxygenase/tryptophan 5-monooxygenase activation protein gamma)
- TXNIP (thioredoxin interacting protein)
- RYR2 (ryanodine receptor 2)
- RAB3A (RAB3A, member RAS oncogene family)
- KLHL13 (kelch like family member 13)
- SATB2 (SATB homeobox 2)
- CCND2 (cyclin D2)
- DCX (doublecortin)
- RAB23 (RAB23, member RAS oncogene family)
- ENSG00000284292
- EXTL3 (exostosin like glycosyltransferase 3)
- VPS54 (VPS54 subunit of GARP complex)
- FDFT1 (farnesyl-diphosphate farnesyltransferase 1)
- NF1 (neurofibromin 1)
- PTPN1 (protein tyrosine phosphatase non-receptor type 1)
- EPHA7 (EPH receptor A7)
- ZFYVE16 (zinc finger FYVE-type containing 16)
- SESTD1 (SEC14 and spectrin domain containing 1)
- RSF1 (remodeling and spacing factor 1)
- RANBP6 (RAN binding protein 6)
- CCP110 (centriolar coiled-coil protein 110)
- GIT2 (GIT ArfGAP 2)
- RYR3 (ryanodine receptor 3)
- ATP5F1A (ATP synthase F1 subunit alpha)
- LRRC4 (leucine rich repeat containing 4)
- VARS2 (valyl-tRNA synthetase 2, mitochondrial)
- ENOPH1 (enolase-phosphatase 1)
- CDK13 (cyclin dependent kinase 13)
- UBA6 (ubiquitin like modifier activating enzyme 6)
- PPP1R11 (protein phosphatase 1 regulatory inhibitor subunit 11)
- TRIP11 (thyroid hormone receptor interactor 11)
- MMP16 (matrix metallopeptidase 16)
- SLC32A1 (solute carrier family 32 member 1)
- KMT5B (lysine methyltransferase 5B)
- TMEM130 (transmembrane protein 130)
- CCSER1 (coiled-coil serine rich protein 1)
- DUSP3 (dual specificity phosphatase 3)
- DISP3 (dispatched RND transporter family member 3)
- ZNF664 (zinc finger protein 664)
- CALM1 (calmodulin 1)
- AP4E1 (adaptor related protein complex 4 subunit epsilon 1)
- ZNF292 (zinc finger protein 292)
- NCOA2 (nuclear receptor coactivator 2)
- ENC1 (ectodermal-neural cortex 1)
- SGSM2 (small G protein signaling modulator 2)
- KAT6A (lysine acetyltransferase 6A)
- ARPC1A (actin related protein 2/3 complex subunit 1A)
- PHC2 (polyhomeotic homolog 2)
- PAQR3 (progestin and adipoQ receptor family member 3)
- PPM1E (protein phosphatase, Mg2+/Mn2+ dependent 1E)
- SETD5 (SET domain containing 5)

microRNA: hsa-miR-6797-3p
